heterotrimeric G-protein binding
Mus musculus, Gene Ontology annotations

Binding to a heterotrimeric G-protein.

Identifier: GO:0032795
Parent terms: is a protein-containing complex binding
Aspect: molecular function
Evidence codes: IDA direct assay; IEA electronic annotation; ISO sequence orthology; TAS traceable author statement

Genes annotated directly (6):
- Cetn4 (centrin 4): enables, IDA (occurs in photoreceptor cell) PMID:18269917; IEA
- F2rl1 (F2R like trypsin receptor 1): enables, TAS PMID:20215560
- Cetn1 (centrin 1): enables, IDA (occurs in photoreceptor cell) PMID:18269917; IEA
- Adora1 (adenosine A1 receptor): enables, ISO; IEA
- F2r (coagulation factor II thrombin receptor): enables, TAS PMID:20215560
- Cetn2 (centrin 2): enables, IDA (occurs in photoreceptor cell) PMID:18269917; IEA

Genes annotated directly: enables, IEA; ISO (4):
- Cav2 (caveolin 2)
- Drd1 (dopamine receptor D1)
- Drd2 (dopamine receptor D2)
- Adra2a (adrenergic receptor, alpha 2a)
